Organism: Mus musculus
Source: Alliance of Genome Resources disease annotations
Evidence codes: IEA electronic annotation; TAS traceable author statement

Associated genes (6):
- Ormdl1 (ORM1-like 1 (S. cerevisiae)): implicated via orthology, IEA based on ORM2 (Sce)
- Ormdl2 (ORM1-like 2 (S. cerevisiae)): implicated via orthology, IEA based on ORM2 (Sce)
- Ormdl3 (ORM1-like 3 (S. cerevisiae)): implicated via orthology, IEA based on ORM2 (Sce)
- Tgfb2 (transforming growth factor, beta 2): implicated, TAS (Tgfb2<tm1Doe>) PMID:22772368
- Tgfbr1 (transforming growth factor, beta receptor I): implicated, TAS (Tgfbr1<tm1.1Hcd>) PMID:24355923
- Tgfbr2 (transforming growth factor, beta receptor II): implicated, TAS (Tgfbr2<tm1.1Hcd>) PMID:24355923

Further genes annotated to more specific terms (3):
- Smad2 (SMAD family member 2)
- Smad3 (SMAD family member 3)
- Tgfb3 (transforming growth factor, beta 3)

Disease: Loeys-Dietz syndrome
A syndrome that is characterized by increased risk of aortic aneurysm and dissection, elongated limbs, hypertelorism, bifid uvula and easy skin bruising due to mutations in TGFB3 that results in connective tissue defects.
Identifier: DOID:0050466
Synonyms: aortic and cerebral aneurysm with arterial tortuosity and skeletal manifestations; Loeys Dietz aortic aneurysm syndrome; Loeys Dietz syndrome, type 1A; Marfanoid disorder with craniosynostosis, type 2
Parent terms: is a autosomal dominant disease; is a Marfan syndrome; is a craniosynostosis; is a aortic aneurysm; is a Dissecting Aneurysm; is a Craniofacial Abnormalities
Child terms with annotated genes: Loeys-Dietz syndrome 6 (1); Loeys-Dietz syndrome 4 (1); Loeys-Dietz syndrome 2 (1); Loeys-Dietz syndrome 1 (1); Loeys-Dietz syndrome 5 (1); Loeys-Dietz syndrome 3 (1)
